Organism: Bos taurus
Source: Gene Ontology annotations
Aspect: cellular component
Evidence codes: IEA electronic annotation

Genes annotated directly: part of, IEA (6):
- PSMD13 (proteasome 26S subunit, non-ATPase 13)
- PSMD7 (proteasome 26S subunit, non-ATPase 7)
- PSMD2 (proteasome 26S subunit ubiquitin receptor, non-ATPase 2)
- PSMC5 (proteasome 26S subunit, ATPase 5)
- PSMD8 (proteasome 26S subunit, non-ATPase 8)
- PSMD3 (proteasome 26S subunit, non-ATPase 3)

Further genes annotated to more specific terms (13):
ADRM1, PSMC2, PSMC4, PSMC6, PSMD1, PSMD10, PSMD11, PSMD12, PSMD4, PSMD5, PSMD6, PSMD9, SEM1

GO term: proteasome regulatory particle
A multisubunit complex, which caps one or both ends of the proteasome core complex. This complex recognizes and unfolds ubiquitinated proteins, and translocates them to the proteasome core complex.
Identifier: GO:0005838
Synonyms: PA700-dependent proteasome activator
Parent terms: is a protein-containing complex; part of proteasome accessory complex
Child terms with annotated genes: proteasome regulatory particle, base subcomplex (10); proteasome regulatory particle, lid subcomplex (9)
